Relations of Homo sapiens HACD3 in curated interaction databases, through Pathway Commons

HACD3 interacts with AAR2 (BioGRID) [PMID 28515276]; ACE2 (BioGRID) [PMID 34709727, 36057605, 36584595]; ADIPOR2 (BioGRID) [PMID 35993436]; AGR2 (BioGRID) [PMID 30575818]; AKTIP (BioGRID) [PMID 27512140]; ALDH16A1 (BioGRID) [PMID 31536960]; ANPEP (BioGRID) [PMID 34709727]; ARAF (BioGRID) [PMID 29777862]; ARHGAP15 (BioGRID) [PMID 35271311]; ARHGAP19 (IntAct/BioGRID) [PMID 32203420]; ARHGAP25 (BioGRID) [PMID 32203420]; ARHGAP31 (BioGRID) [PMID 32203420]; ARHGAP36 (BioGRID) [PMID 32203420]; ARHGEF16 (BioGRID) [PMID 32203420]; ARMC8 (BioGRID) [PMID 29911972]; ARPC1A (IntAct) [PMID 17353931]; ATG16L1 (BioGRID) [PMID 30196744, 37689310]; ATP2A1 (BioGRID) [PMID 34079125]; ATP2A2 (BioGRID) [PMID 25036637]; ATP2B1 (BioGRID) [PMID 25036637]; ATXN3 (BioGRID) [PMID 30455355]; AURKB (BioGRID) [PMID 31586073]; BAP1 (IntAct/BioGRID) [PMID 27705803]; BCAP31 (BioGRID) [PMID 35271311]; BET1 (IntAct/BioGRID) [PMID 29568061].
HACD3 interacts with BIRC3 (BioGRID) [PMID 30948266]; BMI1 (BioGRID) [PMID 24457600]; BRD7 (BioGRID) [PMID 30940648]; BRF2 (IntAct/BioGRID) [PMID 17353931]; BZW2 (BioGRID) [PMID 25036637]; CAND1 (BioGRID) [PMID 21145461]; CANX (BioGRID) [PMID 35271311]; CASP4 (IntAct) [PMID 17353931]; CAV2 (IntAct/BioGRID) [PMID 31980649]; CCNF (BioGRID) [PMID 36114006]; CDC34 (BioGRID) [PMID 29564676]; CDC42 (BioGRID) [PMID 31871319]; CDK2 (IntAct) [PMID 30300385]; CFTR (IntAct/BioGRID) [PMID 17110338, 26618866, 29924966, 31324722, 36012204]; CHCHD6 (BioGRID) [PMID 22939629]; CKAP4 (BioGRID) [PMID 35271311]; CLN3 (BioGRID) [PMID 23464991]; CNR2 (IntAct/BioGRID) [PMID 31616248]; CORO1B (BioGRID) [PMID 31536960]; CORO1C (BioGRID) [PMID 31536960]; CUL3 (BioGRID) [PMID 21145461, 35563538]; CUL7 (BioGRID) [PMID 24711643, 31343991]; DCAF4 (BioGRID) [PMID 37689310]; DDOST (BioGRID) [PMID 35271311]; DDR2 (IntAct/BioGRID) [PMID 35384245].
HACD3 interacts with DDRGK1 (BioGRID) [PMID 32807901]; DERL1 (BioGRID) [PMID 34079125]; DOCK3 (IntAct/BioGRID) [PMID 32203420]; DOT1L (BioGRID) [PMID 35850772]; EFTUD2 (BioGRID) [PMID 28515276]; ELOVL5 (BioGRID) [PMID 34079125]; EMC2 (BioGRID) [PMID 31536960]; EMC4 (BioGRID) [PMID 31536960]; EP300 (BioGRID) [PMID 33742100]; EPHA8 (IntAct/BioGRID) [PMID 35384245]; EPHB2 (IntAct/BioGRID) [PMID 35384245]; EPRS1 (BioGRID) [PMID 31536960]; ERBB2 (IntAct) [PMID 24189400]; ESR1 (IntAct/BioGRID) [PMID 21182205]; ESR2 (BioGRID) [PMID 29509190]; ESRRB (BioGRID) [PMID 24189400]; EZH2 (BioGRID) [PMID 27634302]; FAF2 (BioGRID) [PMID 22939629]; FANCD2 (BioGRID) [PMID 31180492]; FANCI (BioGRID) [PMID 25036637]; FBXL2 (IntAct) [PMID 18160438]; FBXW7 (BioGRID) [PMID 33658012]; FHIP1A (IntAct) [PMID 34882091]; FKBP5 (BioGRID) [PMID 35271311]; FKBP8 (IntAct) [PMID 18160438].
HACD3 interacts with FZR1 (BioGRID) [PMID 33306668]; GABARAP (IntAct) [PMID 20562859]; GABARAPL1 (IntAct) [PMID 20562859]; GABARAPL2 (IntAct/BioGRID) [PMID 20562859]; GABRA1 (BioGRID) [PMID 36030824]; GJD3 (BioGRID) [PMID 34079125]; GNB1 (BioGRID) [PMID 35271311]; GRB2 (IntAct) [PMID 21706016]; HECW2 (BioGRID) [PMID 24163370]; HMGB2 (IntAct/BioGRID) [PMID 29721183]; HNRNPL (BioGRID) [PMID 28611215]; HSD17B11 (BioGRID) [PMID 34079125]; HSD17B4 (BioGRID) [PMID 31536960]; HSF1 (BioGRID) [PMID 36339263]; HSPA1L (BioGRID) [PMID 22939629]; IFI16 (BioGRID) [PMID 25693804]; IFITM3 (IntAct/BioGRID) [PMID 30833792]; IGF1R (IntAct/BioGRID) [PMID 35384245]; ILF3 (BioGRID) [PMID 31536960]; INSR (BioGRID) [PMID 25687571]; ISG15 (BioGRID) [PMID 33024031]; JUN (IntAct) [PMID 25609649]; KARS1 (BioGRID) [PMID 31536960]; KLF15 (IntAct/BioGRID) [PMID 35140242]; KLF16 (IntAct/BioGRID) [PMID 35140242].
HACD3 interacts with LAMP1 (BioGRID) [PMID 34079125]; LARP7 (BioGRID) [PMID 26725010]; LGALS9 (BioGRID) [PMID 31995728]; LGR4 (BioGRID) [PMID 24639526]; LIN28A (IntAct) [PMID 34816099]; LMAN1 (BioGRID) [PMID 34079125]; LMBR1L (BioGRID) [PMID 31073040]; LRRC31 (BioGRID) [PMID 33005030]; LRRC59 (BioGRID) [PMID 31536960]; LRRK2 (IntAct) [PMID 24725412, 31046837]; MAP1LC3A (IntAct) [PMID 20562859]; MAPT (IntAct) [PMID 35063084]; MCM7 (IntAct) [PMID 23764002]; MED23 (IntAct/BioGRID) [PMID 25281560]; MEN1 (BioGRID) [PMID 35850772]; MYC (BioGRID) [PMID 29467282]; MYO1C (BioGRID) [PMID 31536960]; NDN (IntAct/BioGRID) [PMID 32529326]; NEK6 (IntAct/BioGRID) [PMID 17353931]; NFKB1 (BioGRID) [PMID 27609421]; NMRAL1 (BioGRID) [PMID 31796584]; NOS2 (BioGRID) [PMID 23438482]; NPC1 (BioGRID) [PMID 33144569]; NR2C2 (BioGRID) [PMID 30463901]; NTRK1 (IntAct/BioGRID) [PMID 25921289, 35384245].
HACD3 interacts with NTRK3 (IntAct/BioGRID) [PMID 35384245]; OBSL1 (BioGRID) [PMID 24711643]; OCIAD1 (BioGRID) [PMID 32877691]; OGT (IntAct/BioGRID) [PMID 27705803]; P2RY6 (IntAct/BioGRID) [PMID 30833792]; PARP1 (BioGRID) [PMID 31536960]; PARP16 (IntAct/BioGRID) [PMID 24981860]; PELO (IntAct/BioGRID) [PMID 17353931]; PEX19 (BioGRID) [PMID 25036637]; PGRMC1 (BioGRID) [PMID 31067491, 35271311]; PHB1 (BioGRID) [PMID 27025967]; PHB2 (BioGRID) [PMID 31536960]; PJA2 (BioGRID) [PMID 35918402]; PLD2 (BioGRID) [PMID 35007762]; PLD3 (BioGRID) [PMID 35007762]; PLD4 (BioGRID) [PMID 35007762]; PLD6 (BioGRID) [PMID 35007762]; PLEKHA4 (BioGRID) [PMID 31091453]; PMAIP1 (BioGRID) [PMID 32913203]; PPP5C (IntAct/BioGRID) [PMID 28330616]; PRKN (BioGRID) [PMID 32929329, 35256949, 35509820]; PRPF8 (BioGRID) [PMID 28515276]; PSEN1 (IntAct/BioGRID) [PMID 25959826]; PTP4A3 (IntAct) [PMID 17353931]; PTPN5 (BioGRID) [PMID 28675297].
HACD3 interacts with RAB5IF (IntAct/BioGRID) [PMID 17353931]; RAB9A (BioGRID) [PMID 34079125]; RAC1 (BioGRID) [PMID 10747961, 31871319]; RAC2 (BioGRID) [PMID 31871319]; RAC3 (BioGRID) [PMID 31871319]; RAF1 (BioGRID) [PMID 36244648]; RB1CC1 (BioGRID) [PMID 34226595]; RBM39 (BioGRID) [PMID 28302793]; RC3H2 (BioGRID) [PMID 30209976]; RECQL4 (BioGRID) [PMID 29229926]; REEP5 (BioGRID) [PMID 34079125]; RHOA (BioGRID) [PMID 31871319]; RHOB (BioGRID) [PMID 31871319]; RHOC (BioGRID) [PMID 31871319]; RHOD (BioGRID) [PMID 31871319]; RHOF (BioGRID) [PMID 31871319]; RHOH (BioGRID) [PMID 31871319]; RHOV (BioGRID) [PMID 31871319]; RIN3 (IntAct/BioGRID) [PMID 32552912]; RNF123 (BioGRID) [PMID 29676528]; RNF4 (BioGRID) [PMID 29180619]; RNF43 (BioGRID) [PMID 35676246]; RPN1 (BioGRID) [PMID 34079125]; RPN2 (BioGRID) [PMID 36168628]; RUFY1 (BioGRID) [PMID 36282215].
HACD3 interacts with SCCPDH (BioGRID) [PMID 31536960]; SEC62 (BioGRID) [PMID 34079125]; SEC63 (BioGRID) [PMID 33957083]; SERINC3 (IntAct/BioGRID) [PMID 17353931]; SLC15A3 (IntAct/BioGRID) [PMID 30833792]; SLC25A13 (BioGRID) [PMID 31536960]; SLC38A1 (IntAct) [PMID 25561175]; SLC38A9 (IntAct) [PMID 25561175]; SNAI1 (BioGRID) [PMID 29331416]; SNCA (BioGRID) [PMID 36634849]; SPPL2B (BioGRID) [PMID 33961781]; SPRTN (BioGRID) [PMID 33567341]; SQSTM1 (IntAct) [PMID 20562859]; SSR1 (BioGRID) [PMID 34079125]; ST6GALNAC6 (BioGRID) [PMID 32140098]; STAU1 (BioGRID) [PMID 23125841, 30948266]; STIP1 (BioGRID) [PMID 33239621]; TCTN2 (IntAct/BioGRID) [PMID 26638075]; TCTN3 (IntAct/BioGRID) [PMID 26638075]; TGOLN2 (IntAct/BioGRID) [PMID 29568061, 35696571]; TIPARP (BioGRID) [PMID 35439318]; TMBIM4 (IntAct) [PMID 17353931]; TMED10 (BioGRID) [PMID 35271311]; TMEM258 (BioGRID) [PMID 26472760]; TMEM41B (BioGRID) [PMID 30352685].
HACD3 interacts with TNFRSF1B (IntAct) [PMID 14743216]; TP53 (BioGRID) [PMID 32807901]; TPTE (IntAct/BioGRID) [PMID 28330616]; TRIM14 (BioGRID) [PMID 29053956]; TRIM37 (BioGRID) [PMID 33194618]; TRIM67 (BioGRID) [PMID 36215168]; TSC22D1 (IntAct) [PMID 17353931]; TSPAN17 (IntAct/BioGRID) [PMID 17353931]; TTYH1 (BioGRID) [PMID 33961781]; TYRO3 (IntAct/BioGRID) [PMID 35384245]; UBE2O (BioGRID) [PMID 36273042]; UBE3A (BioGRID) [PMID 29511261]; UBL4A (BioGRID) [PMID 23246001]; UFL1 (BioGRID) [PMID 32807901]; UNC93B1 (IntAct/BioGRID) [PMID 30833792]; USP14 (BioGRID) [PMID 30425250]; VAPA (IntAct/BioGRID) [PMID 18160438, 35271311]; VAPB (IntAct) [PMID 18160438]; VAV1 (BioGRID) [PMID 32203420]; VIRMA (BioGRID) [PMID 29507755]; VPS33B (BioGRID) [PMID 29778605]; WDR5 (IntAct/BioGRID) [PMID 27705803]; WWOX (BioGRID) [PMID 30619736]; XRCC6 (BioGRID) [PMID 31536960]; ZC3H18 (BioGRID) [PMID 29298432].
HACD3 interacts with ZDHHC5 (IntAct) [PMID 31402609]; ZNF598 (BioGRID) [PMID 28685749]; ZRANB1 (BioGRID) [PMID 35944360].